Organism: Xenopus laevis
Source: Gene Ontology annotations
Aspect: molecular function
Evidence codes: IEA electronic annotation

Genes annotated directly (2):
- tex261.S (testis expressed 261 S homeolog): enables, IEA
- tex261.L (testis expressed 261 L homeolog): enables, IEA

GO term: COPII receptor activity
Binding specifically to a substance (cargo) to deliver it to a COPII transport vesicle. Cargo receptors span a membrane (either the plasma membrane or a vesicle membrane), binding simultaneously to cargo molecules and coat adaptors, to efficiently recruit soluble proteins to nascent vesicles.
Identifier: GO:0097020
Parent terms: is a cargo receptor activity
